Organism: Schizosaccharomyces pombe
Source: Gene Ontology annotations
Aspect: molecular function
Evidence codes: IBA biological aspect of ancestor; IEA electronic annotation; IMP mutant phenotype

Genes annotated directly (1):
- met26 (homocysteine methyltransferase Met26): enables, IMP (part of L-methionine biosynthetic process) PMID:16436428; IEA; IBA

GO term: 5-methyltetrahydropteroyltriglutamate-homocysteine S-methyltransferase activity
Catalysis of the reaction: 5-methyltetrahydropteroyltri-L-glutamate + L-homocysteine = L-methionine + tetrahydropteroyltri-L-glutamate.
Identifier: GO:0003871
Synonyms: cobalamin-independent methionine synthase activity
Parent terms: is a S-methyltransferase activity
